Organism: Homo sapiens
Source: Harmonizome dataset DisGeNET Gene-Disease Associations
Set type: disease
Association: gene-disease associations curated from genetic association studies
Measurement: genetic association by data aggregation from genome-wide association and other genetic association studies

Genes (18):
SLC6A5, ARHGEF2, CSH2, TAC1, PSG5, CHI3L1, PLEK, SLC6A4, CPAP, CRP, LPAR1, ERCC8, HPSE, IL6, HSPA9, CSH1, TNF, EDN1

Gene list: Apena
Link: https://www.disgenet.org/browser/0/1/0/C1867468
